Organism: Mus musculus
Source: Enrichr library MGI Mammalian Phenotype Level 4 2024
Set type: genes associated with a phenotype
Resource: http://www.informatics.jax.org/

Genes (33):
- Atp8a2 (ATPase, aminophospholipid transporter-like, class I, type 8A, member 2)
- Atxn7 (ataxin 7)
- Cerkl (ceramide kinase-like)
- Cfap418 (cilia and flagella associated protein 418)
- Chm (CHM Rab escort protein)
- Clcn3 (chloride channel, voltage-sensitive 3)
- Cln3 (CLN3 lysosomal/endosomal transmembrane protein, battenin)
- Cnga3 (cyclic nucleotide gated channel alpha 3)
- Cngb1 (cyclic nucleotide gated channel beta 1)
- Crb1 (crumbs family member 1, photoreceptor morphogenesis associated)
- Rho (rhodopsin)
- Gdf11 (growth differentiation factor 11)
- Guca1a (guanylate cyclase activator 1a (retina))
- Mertk (MER proto-oncogene tyrosine kinase)
- Ndp (Norrie disease (pseudoglioma) (human))
- Oat (ornithine aminotransferase)
- Otx2 (orthodenticle homeobox 2)
- Pde6a (phosphodiesterase 6A, cGMP-specific, rod, alpha)
- Pde6b (phosphodiesterase 6B, cGMP, rod receptor, beta polypeptide)
- Pde6g (phosphodiesterase 6G, cGMP-specific, rod, gamma)
- Ppt1 (palmitoyl-protein thioesterase 1)
- Prom1 (prominin 1)
- Ptpn6 (protein tyrosine phosphatase, non-receptor type 6)
- Rlbp1 (retinaldehyde binding protein 1)
- Rp1 (retinitis pigmentosa 1 (human))
- Rp1l1 (retinitis pigmentosa 1 homolog like 1)
- Sema4a (sema domain, immunoglobulin domain (Ig), transmembrane domain (TM) and short cytoplasmic domain, (semaphorin) 4A)
- Slc4a7 (solute carrier family 4, sodium bicarbonate cotransporter, member 7)
- Tub (TUB bipartite transcription factor)
- Tulp1 (TUB like protein 1)
- Tyr (tyrosinase)
- Vldlr (very low density lipoprotein receptor)
- Wdr81 (WD repeat domain 81)

Set: Decreased Retina Photoreceptor Cell Number MP:0001327
